Organism: Homo sapiens
Source: Probes & Drugs

Targets (67):
- APRT (adenine phosphoribosyltransferase): biochemical pActivity 7.54
- BMP2K (BMP2 inducible kinase): biochemical pActivity 5.92
- CAMK2D (calcium/calmodulin dependent protein kinase II delta): biochemical pActivity 6.09
- CAMK2G (calcium/calmodulin dependent protein kinase II gamma): biochemical pActivity 6.12
- CAMKK2 (calcium/calmodulin dependent protein kinase kinase 2): biochemical pActivity 6.87
- CDK1 (cyclin dependent kinase 1): biochemical pActivity 5.86
- CDK2 (cyclin dependent kinase 2): biochemical pActivity 6.89
- CDK3 (cyclin dependent kinase 3): biochemical pActivity 5.97
- CDK5 (cyclin dependent kinase 5): biochemical pActivity 6.5
- CDK9 (cyclin dependent kinase 9): biochemical pActivity 6.0
- CMPK1 (cytidine/uridine monophosphate kinase 1): biochemical pActivity 8.52
- CSF1R (colony stimulating factor 1 receptor): inhibitor; biochemical pActivity 7.52
- DYRK1A (dual specificity tyrosine phosphorylation regulated kinase 1A): biochemical pActivity 5.3
- ERN1 (endoplasmic reticulum to nucleus signaling 1): biochemical pActivity 6.1
- ETFB (electron transfer flavoprotein subunit beta): biochemical pActivity 7.92
- FECH (ferrochelatase): biochemical pActivity 5.13
- FLT3 (fms related receptor tyrosine kinase 3): inhibitor; biochemical pActivity 9.13; cellular pActivity 8.99
- GAK (cyclin G associated kinase): biochemical pActivity 5.62
- GARS1 (glycyl-tRNA synthetase 1): biochemical pActivity 7.4
- HSP90AB2P (heat shock protein 90 alpha family class B member 2, pseudogene): biochemical pActivity 5.59
- ILK (integrin linked kinase): biochemical pActivity 5.88
- IRAK1 (interleukin 1 receptor associated kinase 1): biochemical pActivity 6.59; cellular pActivity 6.58
- IRAK3 (interleukin 1 receptor associated kinase 3): biochemical pActivity 5.82
- IRAK4 (interleukin 1 receptor associated kinase 4): biochemical pActivity 6.66
- KIT (KIT proto-oncogene, receptor tyrosine kinase): inhibitor; biochemical pActivity 7.11
- LATS1 (large tumor suppressor kinase 1): biochemical pActivity 5.56
- LCK (LCK proto-oncogene, Src family tyrosine kinase): biochemical pActivity 4.62
- MAP2K5 (mitogen-activated protein kinase kinase 5): biochemical pActivity 7.39
- MAP3K11 (mitogen-activated protein kinase kinase kinase 11): biochemical pActivity 5.51
- MAP4K3 (mitogen-activated protein kinase kinase kinase kinase 3): biochemical pActivity 6.39
- MAP4K4 (mitogen-activated protein kinase kinase kinase kinase 4): biochemical pActivity 6.55
- MAP4K5 (mitogen-activated protein kinase kinase kinase kinase 5): biochemical pActivity 6.34
- MARK2 (microtubule affinity regulating kinase 2): biochemical pActivity 6.52
- MARK3 (microtubule affinity regulating kinase 3): biochemical pActivity 6.66
- MARK4 (microtubule affinity regulating kinase 4): biochemical pActivity 7.6
- MELK (maternal embryonic leucine zipper kinase): biochemical pActivity 5.37
- NQO2 (N-ribosyldihydronicotinamide:quinone dehydrogenase 2): biochemical pActivity 7.4
- NTRK1 (neurotrophic receptor tyrosine kinase 1): biochemical pActivity 8.1
- OLA1 (Obg like ATPase 1): biochemical pActivity 8.15
- PAK4 (p21 (RAC1) activated kinase 4): biochemical pActivity 6.0
- PDGFRA (platelet derived growth factor receptor alpha): inhibitor, modulator; biochemical pActivity 8.68; cellular pActivity 8.0
- PDGFRB (platelet derived growth factor receptor beta): inhibitor; biochemical pActivity 8.49
- PHKG2 (phosphorylase kinase catalytic subunit gamma 2): biochemical pActivity 5.3
- PKN1 (protein kinase N1): biochemical pActivity 6.78
- PKN2 (protein kinase N2): biochemical pActivity 5.92
- PRKAA1 (protein kinase AMP-activated catalytic subunit alpha 1): biochemical pActivity 5.9
- PRKAG1 (protein kinase AMP-activated non-catalytic subunit gamma 1): biochemical pActivity 5.7
- PRKAG2 (protein kinase AMP-activated non-catalytic subunit gamma 2): biochemical pActivity 5.75
- PRKCD (protein kinase C delta): biochemical pActivity 5.52
- PRKCQ (protein kinase C theta): biochemical pActivity 5.51
- PRKD3 (protein kinase D3): biochemical pActivity 4.83
- RET (ret proto-oncogene): biochemical pActivity 6.09
- RIPK2 (receptor interacting serine/threonine kinase 2): biochemical pActivity 5.88
- RPS6KA6 (ribosomal protein S6 kinase A6): biochemical pActivity 5.7
- SIK2 (salt inducible kinase 2): biochemical pActivity 7.8
- SIK3 (SIK family kinase 3): biochemical pActivity 8.7
- SRC (SRC proto-oncogene, non-receptor tyrosine kinase): inhibitor
- STK10 (serine/threonine kinase 10): biochemical pActivity 5.46
- STK24 (serine/threonine kinase 24): biochemical pActivity 7.24
- STK26 (serine/threonine kinase 26): biochemical pActivity 7.89
- STK3 (serine/threonine kinase 3): biochemical pActivity 6.13
- STK4 (serine/threonine kinase 4): biochemical pActivity 6.15
- SUCLA2 (succinate-CoA ligase ADP-forming subunit beta): biochemical pActivity 8.15
- TAOK1 (TAO kinase 1): biochemical pActivity 5.91
- TNIK (TRAF2 and NCK interacting kinase): biochemical pActivity 6.97
- ULK1 (unc-51 like autophagy activating kinase 1): biochemical pActivity 6.08
- YARS1 (tyrosyl-tRNA synthetase 1): biochemical pActivity 5.48

Compound: CRENOLANIB
